# GGUGGAG

Organism: Homo sapiens
Source: miEAA, miRBase Seed family mature

microRNAs (1):
hsa-miR-6880-5p
